meiotic spindle organization (GO:0000212)
Drosophila melanogaster, FlyEnrichr library GO Biological Process GeneRIF

Set type: genes linked to the term through PubMed papers that mention both

Genes (12):
crb mud SAK klar cnn Klp10A sau Klp61F koi Plp chb CYLD
